# EMSN_229, allen brain

Organism: Homo sapiens
Source: Human Reference Atlas ASCT+B tables
Organ: allen brain
References: Siletti, Kimberly et al. 2022. "Transcriptomic diversity of cell types across the adult human brain." bioRxiv. https://doi.org/10.1101/2022.10.12.511898; https://doi.org/10.1101/2022.10.12.511898

Gene markers (5):
ADAMTSL1, CACNG5, MEIS1, PTH2R, TSHZ1

Located in: gray matter of forebrain
